GO term: regulation of ARF protein signal transduction
Species: Macaca mulatta
Database: Gene Ontology annotations
Description: Any process that modulates the frequency, rate or extent of ARF protein signal transduction.
Identifier: GO:0032012
Parent terms: is a regulation of small GTPase mediated signal transduction
Regulates: regulates ARF protein signal transduction
Child terms with annotated genes: positive regulation of ARF protein signal transduction (1)
Aspect: biological process
Evidence codes: IBA biological aspect of ancestor; IEA electronic annotation

Genes annotated directly (3):
- ARFGAP1 (ADP ribosylation factor GTPase activating protein 1): involved in, IBA
- GIT1 (GIT ArfGAP 1): involved in, IEA; IBA
- GIT2 (GIT ArfGAP 2): involved in, IEA; IBA

Genes annotated directly: involved in, IEA (16):
PSD, CYTH3, CYTH4, IQSEC2, ARFGEF3, CYTH1, GBF1, PSD4, PSD3, IQSEC1, IQSEC3, ARFGEF1, CYTH2, PSD2, FBXO8, ARFGEF2

Further genes annotated to more specific terms (1):
MAPRE2
